Compound: ISOEUGENOL
Species: Homo sapiens
Database: Probes & Drugs

Targets (6):
- LEF: biochemical pActivity 4.5
- PPO1: biochemical pActivity 4.48
- PPO2: biochemical pActivity 4.48
- PPO3: biochemical pActivity 4.48
- PPO4: biochemical pActivity 4.48
- TYR (tyrosinase): biochemical pActivity 4.48
